Organism: Saccharomyces cerevisiae S288C
Source: Saccharomyces Genome Database phenotype annotations

Genes whose perturbation gives this phenotype (4):
- HMI1 (ATP-dependent 3'-5' DNA helicase): unspecified, heterozygous diploid PMID:16358299
- MIP1 (DNA-directed DNA polymerase gamma MIP1): reduction of function, classical genetics PMID:16491467
- UBP8 (ubiquitin-specific protease UBP8): null, classical genetics, glucose (0.25%), newly constructed null mutants have oxygen consumption rates similar to wt, while old null strains d PMID:35626719
- GCN5 (histone acetyltransferase GCN5): null, classical genetics, glucose (0.25%), newly constructed null mutants have oxygen consumption rates similar to wt, while old null strains d PMID:35626719

Phenotype: respiratory metabolism: normal
Growth with energy derived from respiration; growth on a non-fermentable carbon source. Examples of non-fermentable carbon sources include glycerol, ethanol, and lactate.
